Organism: Danio rerio
Source: Gene Ontology annotations
Aspect: molecular function
Evidence codes: IBA biological aspect of ancestor; IEA electronic annotation

Genes annotated directly (1):
- pgam1b: enables, IEA; IBA

GO term: phosphoglycerate mutase activity
Catalysis of the reaction: (2R)-2-phosphoglycerate = (2R)-3-phosphoglycerate.
Identifier: GO:0004619
Synonyms: PGM
Parent terms: is a intramolecular phosphotransferase activity
